Disease: Sengers syndrome
Species: Mus musculus
Database: Alliance of Genome Resources disease annotations
Description: A mitochondrial DNA depletion syndrome that is characterized by congenital cataracts, hypertrophic cardiomyopathy, skeletal myopathy, exercise intolerance, and lactic acidosis, but normal mental development, and has material basis in autosomal recessive inheritance of homozygous or compound heterozygous mutation in the acylglycerol kinase gene on chromosome 7q34.
Identifier: DOID:0080132
Synonyms: cataract and cardiomyopathy; mitochondrial DNA depletion syndrome 10; mitochondrial DNA depletion syndrome 10 (cardiomyopathic type); MTDPS10
Parent terms: is a cardiomyopathy; is a autosomal recessive disease; is a mitochondrial DNA depletion syndrome; is a cataract
Evidence codes: IEA electronic annotation

Associated genes (5):
- Agk (acylglycerol kinase): implicated via orthology, IEA based on AGK (Hsa)
- Slc25a31 (solute carrier family 25 (mitochondrial carrier; adenine nucleotide translocator), member 31): implicated via orthology, IEA based on PET9 (Sce)
- Slc25a4 (solute carrier family 25 (mitochondrial carrier, adenine nucleotide translocator), member 4): implicated via orthology, IEA based on PET9 (Sce)
- Slc25a5 (solute carrier family 25 (mitochondrial carrier, adenine nucleotide translocator), member 5): implicated via orthology, IEA based on PET9 (Sce)
- Timm29 (translocase of inner mitochondrial membrane 29): implicated via orthology, IEA based on Timm29 (Dme)
